Set: exogenous drug catabolic process (GO:0042738)
Species: Caenorhabditis elegans
Database: WormEnrichr library GO Biological Process AutoRIF Predicted zscore
Set type: genes predicted for the term from their co-expression with genes already linked to it

Genes (200):
aat-5, abts-3, ace-2, acy-3, aexr-3, aldo-1, ampd-1, arcp-1, atln-2, C14A4.12, C26D10.6, C34F6.10, cab-1, cah-3, camt-1, cdka-1, ceh-18, cest-26, ckr-2, clh-2, cpna-5, daf-5, dgk-1, dgk-5, DH11.5,
dlk-1, dmsr-1, dmsr-8, dop-2, dop-5, dpf-1, eat-4, egl-10, egl-19, egl-21, egl-8, exc-7, exp-2, F10E7.9, F20D6.8, F21D12.3, F28E10.1, F32B5.6, F32B5.7, F35B12.10, F46G10.2, F54G2.1, fbxl-4, flp-19, flp-9,
frpr-5, gar-2, gbb-1, gbb-2, gei-1, gfrl-1, glb-24, glb-25, glt-4, got-1.2, gpa-7, gpcp-1, gpd-2, H10E21.5, H11E01.3, hda-4, hif-1, hir-1, hlh-30, ida-1, ilcr-1, jnk-1, jph-1, jun-1, K02A6.3,
K03A11.5, K05F1.6, K09E9.4, kcc-2, kcnl-1, kin-1, kin-2, kin-29, klp-4, kvs-3, lec-3, lev-10, lgc-39, lgc-50, lim-9, lin-14, lin-18, lin-2, madf-9, marc-5, mdl-1, mec-1, mef-2, mfsd-6, mgl-2,
mpz-1, mrp-1, ncr-1, ncs-2, ncx-2, ncx-4, nep-11, nep-2, nep-21, nep-26, nfki-1, nhr-1, nhr-45, nhr-88, nlg-1, nlp-13, nlp-14, nlp-8, nlp-99, npr-2, npr-28, nrsn-1, nrx-1, nssp-70, olrn-1,
pck-1, pde-1, pde-4, pde-6, pdf-1, pdfr-1, pef-1, pes-7, pghm-1, pitp-1, plc-1, ptl-1, pxl-1, qui-1, R07E3.1, R13H4.5, R13H7.2, rbf-1, rhgf-1, rig-6, rpy-1, rskn-2, saeg-1, sbt-1, seb-3,
shk-1, shl-1, sipa-1, slo-1, slo-2, snf-3, snt-4, srlf-32, srr-4, T07F12.4, T12A7.2, T13H5.1, T22F7.4, T28D6.5, tax-6, tent-5, tmc-1, tom-1, tpa-1, tps-1, trk-1, twk-17, unc-10, unc-103, unc-104,
unc-13, unc-14, unc-18, unc-2, unc-36, unc-43, unc-49, unc-53, unc-58, unc-64, unc-7, unc-79, unc-80, unc-9, unk-1, vhp-1, VM106R.1, W05F2.7, xbx-5, Y43E12A.2, ZC190.4, ZC581.9, ZK131.11, ZK470.2, zyx-1
